positive regulation of amyloid-beta formation
Homo sapiens, Harmonizome dataset GO Biological Process Annotations 2025

Link: http://amigo.geneontology.org/amigo/term/GO:1902004
Set type: biological process
Association: gene-biological process associations from curated gene annotations
Measurement: association by literature curation

Genes (19):
- ABCA2 (ATP binding cassette subfamily A member 2)
- ABCG1 (ATP binding cassette subfamily G member 1)
- APOE (apolipoprotein E)
- CASP3 (caspase 3)
- CHRFAM7A (CHRNA7 (exons 5-10) and FAM7A (exons A-E) fusion)
- CLU (clusterin)
- DAND5 (DAN domain BMP antagonist family member 5)
- EFNA1 (ephrin A1)
- EPHA4 (EPH receptor A4)
- GSAP (gamma-secretase activating protein)
- GSK3A (glycogen synthase kinase 3 alpha)
- IFNG (interferon gamma)
- IFNGR1 (interferon gamma receptor 1)
- LRRTM3 (leucine rich repeat transmembrane neuronal 3)
- PICALM (phosphatidylinositol binding clathrin assembly protein)
- RELA (RELA proto-oncogene, NF-kB subunit)
- ROCK2 (Rho associated coiled-coil containing protein kinase 2)
- SLC2A13 (solute carrier family 2 member 13)
- TNF (tumor necrosis factor)
